Organism: Homo sapiens
Source: Enrichr library Rare Diseases AutoRIF ARCHS4 Predictions
Set type: genes associated with a disease
Resource: https://amp.pharm.mssm.edu/geneshot/

Genes (200):
WT1, CLCN2, NUDT22, FOXL2, MAFF, GRIPAP1, LRMDA, PTOV1, SLC47A1, DCUN1D3, NHLH1, CIMIP2B, WDR13, LRRC37A, RP11-473P24.2, APBA3, TIMM50, FGF18, CHST5, HINFP, ZNF414, AS3MT, FDXR, ZBTB8B, SPG7,
INHBB, PCDHB1, NDUFA9P1, FDX1, GREB1, CDKN1C, MATR3, TNXA, GRAMD1B, SIGLEC11, LMBR1L, DBP, ARID3A, DHCR24, AP000349.2, C3orf36, SCAND2P, ELK1, CELF5, DHH, RP11-93O17.2, SLC52A3, CITED1, MAP3K5, PEG3,
ALDH16A1, PRKX, DISP2, JAKMIP2, RP11-43P5.1, DAGLB, REX1BD, SVBP, LHX2, ABC7-42418200C9.1, ZNHIT1, NKAIN1, GNRHR, FCSK, TUBA1A, CNGB1, STMN2, CNR2, GAL3ST4, TTC39C, TRABD2A, GATA6, NAGK, SCARB1, EPHA10,
SHOX, MRO, KLLN, PDGFA, LUC7L, PRKD2, NIFKP4, ABCA7, NPTX2, BICDL1, MUM1, ZNF286B, SERPINA5, BRICD5, CYP17A1, TCAF1, PORCN, INHA, FREM2, GBP1P1, HSD3B2, IHH, SFI1, ANKRD13D, ZNF674,
EFR3B, NCOA2, WNT6, SULT1A1, SENP2, SULT2A1, TMEM26, MAP6, ZNF688, C2CD2, NICOL1, UNCX, ST3GAL4, AP000349.1, SOX11, CYB561A3, RP1-34L19.1, SAP25, TSLIG3C, GATA5, MC2R, DECR2, NR5A2, GRAMD1A, KIAA1210,
VPS28, MTHFD2P1, IL12RB1, PSMG4, AVPR1A, TNFRSF25, MGARP, TIMM17B, RPGRIP1, LYVE1, CSDC2, TAB3, TRIM41, HDAC10, KCNQ1, NRK, TPBGL, CYP11A1, NR5A1, LDLR, PTGES, TMC8, HMGN1P14, RINL, C11orf96,
STAR, REEP6, SUSD3, TM7SF2, GPR85, KB-1980E6.2, RTL9, CCDC69, GPR35, MAGEB3, FATE1, CDKL1, FOXO4, RABEP2, PGBD4, SMARCA1, HERC5, GALC, CYP21A2, ALAD, SCUBE1, PXYLP1, MOB3A, KCNK3, FIMP1,
USF1, HSD11B1, PRB4, AMHR2, MAP3K15, ARHGEF1, CYP11B1, C7, IFI35, TPSP2, AMH, CCDC88B, CYBC1, GATA4, MRAP, EMX2, PTGIR, PUS1, RBP1, ANKS3, IL11RA, CLEC4M, ZFAND5, ST3GAL2, PRKAR2B

Set: Renpenning syndrome 1
